GO term: N-acetylglucosaminyldiphosphodolichol N-acetylglucosaminyltransferase activity
Species: Mus musculus
Database: Gene Ontology annotations
Description: Catalysis of the reaction: UDP-N-acetyl-D-glucosamine + N-acetyl-D-glucosaminyl-diphosphodolichol = UDP + N,N''-diacetylchitobiosyldiphosphodolichol.
Identifier: GO:0004577
Parent terms: is a acetylglucosaminyltransferase activity
Aspect: molecular function
Evidence codes: IEA electronic annotation; ISO sequence orthology; ISS sequence or structural similarity

Genes annotated directly (2):
- Alg13 (asparagine-linked glycosylation 13): enables, IEA; ISS; ISO
- Glt28d2 (glycosyltransferase 28 domain containing 2): enables, IEA
